Organism: Homo sapiens
Source: Human Phenotype Ontology gene annotations

Genes with this phenotype in their diseases (1):
- NOTCH3 (notch receptor 3): CADASIL (ORPHA:136, occasional)

Phenotype: Stress urinary incontinence
Involuntary urine leakage synchronous with exertion, or actions such as sneezing, or coughing.
Identifier: HP:0010992
Parent terms: is a Urinary incontinence
